HAND2 (heart and neural crest derivatives expressed 2)
Homo sapiens, ChEA3 tissue library, skin

Content: genes co-expressed with the factor in samples of this tissue

Co-expressed genes (300):
TMEM119, BMPER, BRINP1, FAM180A, RECK, GAS6, ITGBL1, KCNK2, PLPP3, COL8A1, HOXC8, DPT, RNF112, CTC-360J11.7, COL12A1, ISLR, TPT1P10, OR4G2P, RP11-430H12.2, NDUFAB1P1, LTBP2, ACSM4, GREM2, DCN, OSR1,
SNX22, CLIP3, RP11-90O23.1, AC069213.4, RP5-877J2.1, DDR2, GBE1, COL8A2, SSC5D, FBLN5, VSTM4, BACE1, ENPP2, NRP1, PDGFRA, MME, AC104389.32, PAM, MXRA8, MMP2, NGDN, RCAN2, CCN5, SRPX, TMEM47,
BAG2, GSC, ADAMTSL1, PALM2AKAP2, HSPB7, CSF1, GNG5P3, SEPTIN11, OLFML3, RFTN1, HSD3B7, VASN, TBX15, PRR16, CERCAM, BIVM, VIM, OR1J4, SMPD1, CYBRD1, FBLN1, LRRN4CL, HTRA1, FKBP9, GREM1,
CYB5R3, KCNK15, ACKR4, FBLN7, SPRTN, TRAM2, NFASC, SLIT3, FN1, FBLN2, RAB3IL1, ZEB1, LEP, CDH11, LBH, JCAD, SCARF2, S100A4, ITGA11, LAYN, FAP, CD99, HSPB6, LDHAP3, TNFSF12,
SHOX2, JAM3, ZCCHC24, MRGPRF, COL6A3, LOX, TIMP2, CCBE1, SOCS2, OR7E31P, DYRK3, RP11-655B23.1, APPL2, GYPA, LDHAP4, STMN2, STC2, MYO1D, AMT, CTD-2545G14.7, STING1, ARSB, POFUT2, THY1, PLBD2,
MAN2B2, KIAA0408, FSTL1, HOXC6, GMNC, MXRA7, PDGFRB, NFIX, PCOLCE, RCN1, KANK2, TWIST2, CTSA, ITGB5, MC4R, RGCC, TAS2R1, COLEC12, MRC2, SPON2, B3GNT9, RCN3, SVEP1, IL1R1, NATD1,
DOK1, HEG1, PCDHGB2, CD248, RP11-2C24.5, ZNF628, GDNF, AC073621.2, MOXD1, LUM, ADAMTS5, LRP1, RNF138P1, VSIR, PDZK1P1, ALDH3B1, GLIS2, SLC2A10, CCDC80, THBS1, CTSK, FBN1, STS, FARP1, PIP5K1C,
EHD2, WNT5A, MPZL1, GPHRB, DPP4, SLC17A5, PCNPP4, PDZRN3, AC144530.1, FABP3, SHBG, COL6A2, EDEM3, ANPEP, COL6A1, RP11-335G20.7, DAB2, DKK2, NUMBL, LAMB2, EFEMP2, LMCD1, TNS3, RP11-12A2.1, RPL21P44,
TMEM230, ADAM33, CTHRC1, SLC9B2, ANXA5, RP11-1166P10.1, MTSS2, MTUS2, GDF5, AC009238.6, ZIC4, TWIST1, VGLL3, ADAMTSL4, CCNB1IP1P1, CLMP, ECM1, ALPK2, C11orf87, LDHAP7, C16orf86, NECTIN3, ADM, GPX8, RTL8C,
ZBTB47, DNAJA2, GPR176, DNAJB4, PRELP, CYB5D2, TMEM200A, GPER1, MED28P2, VIT, CREB3L1, NFATC4, GCNT1, SYT11, DRAM1, HSPA8P14, DHDDS, RPS18P9, COPZ2, TMEM204, LRRC32, DPH5, XXBAC-BPG116M5.17, AOX1, ADGRA2,
MAP1A, IFT88, FAM13A, CCN4, TVP23CP2, TGFB1I1, CCDC54, FOXD1, MFAP4, ABHD10, CPXM2, CRLF1, PLIN3, CLEC11A, ST6GALNAC6, BRI3, PARVA, RSPO1, NAGPA, RP11-114G11.3, DSEL, ACVRL1, EMILIN1, SNX18, IRX1P1,
ADARB1, FHOD3, WNT5B, CDC14B, ERLEC1, WASF3, CTA-351J1.1, ANGPT1, ENG, FKBP7, LRP10, EXT1, LAMC1, CDR2, GNG11, C12orf75, SEMA5A, POPDC3, OXCT2P1, RCN1P2, NNMT, TBX18, IKBIP, SUPT7L, CUEDC1
